Fatty Liver
Homo sapiens, Enrichr library GeDiPNet 2023

Set type: genes associated with a disease
Resource: http://gedipnet.bicnirrh.res.in/

Genes (174):
ABCG5, ABCG8, ABHD5, ACAD9, ACADL, ACADM, ACADVL, ADK, AGPAT2, AKT2, ALDOB, ALMS1, ANGPTL4, APOB, APOE, ASXL2, ATF4, ATP6AP1, ATP7B, BCS1L, BIRC3, BSCL2, CAT, CAV1, CAVIN1,
CBS, CCL2, CEBPB, CEP19, CIDEC, CLPB, CNDP2, COL3A1, COX15, CPT1A, CXCL8, CYCS, CYP19A1, CYP1B1, CYP2E1, CYP7B1, DDIT3, DDOST, DGUOK, DHRS7, EHMT1, ETFA, ETFB, ETFDH, F2,
F2R, FARSB, FBP1, FGF21, FOS, FOXA1, GABRD, GPD1, GPD1L, GPT, GPX1, GPX4, HADH, HADHA, HADHB, HAS3, HFE, HHEX, HNF1B, HNF4A, HNRNPA1, HNRNPA2B1, HSD17B4, IFNA2, INS,
KCNAB2, LARS1, LDLR, LDLRAP1, LEP, LEPR, LIPA, LIPE, LMNA, LMNB2, LYRM4, MARS1, MAT1A, MIR10B, MIR134, MIR139, MIR148B, MIR150, MIR154, MIR17, MIR183, MIR197, MIR219A1, MIR320A, MIR34A,
MIR384, MIR410, MIR449C, MIR503, MIR542, MRPS7, MTTP, MYC, NEIL1, NFE2L2, NR0B2, NR1D1, NR1H3, NR1H4, NR1I2, NREP, NSMCE2, PARVB, PCK1, PCK2, PCSK9, PGM1, PHKA2, PHKG2, PLIN1,
PLIN2, PMM2, PNPLA2, PNPLA3, POLD1, POLG, POLR3A, POMC, PON1, PPARA, PPARD, PPARG, PRDM16, PRMT7, PSMA5, PTEN, PTMA, PTRH2, RERE, RIPK3, RMND1, SAMM50, SAR1B, SERPINA6, SERPINE1,
SIRT1, SIRT7, SKI, SLC13A5, SLC22A5, SLC22A8, SLC25A13, SLC2A2, SLC40A1, SOD1, SOD2, SREBF1, STS, TARS2, TF, TLR4, TNF, TRAPPC11, UCP2, VCP, VMA12, XBP1, XRCC4, ZMPSTE24
